Organism: Drosophila melanogaster
Source: Alliance of Genome Resources curated wild-type expression

Genes expressed here (1):
- lab (labial): (adult stage, immunohistochemistry) PMID:23733344

Further genes annotated to more specific terms (21):
alpha-Spec, Apc2, ATP7, cora, ct, Dh31, dve, for, kst, Mip, MtnD, MtnE, Myo61F, Nhe2, NPF, path, pHCl-2, sn, Tre1, TyrRII, Vha100-2

Structure: copper cell
Large cell in the middle region of the midgut that is cup-shaped with long microvilli. These cells accumulate copper and secrete acid.
Identifier: FBbt:00005782
Synonyms: cuprophilic cell
Parent terms: is a midgut enterocyte; part of middle midgut
Child terms with annotated genes: embryonic/larval copper cell (19); adult copper cell (4)
